Intermediate filament protein
Homo sapiens, Harmonizome dataset InterPro Predicted Protein Domain Annotations

Link: https://www.ebi.ac.uk/interpro/entry/IPR001664
Set type: protein domain
Association: protein-protein domain associations by sequence similarity to domain signatures
Measurement: association by computational motif search

Genes (72):
KRT79, KRT18, KRT86, GFAP, KRT31, KRT77, KRT85, KRT13, INA, KRT1, LMNTD1, KRT73, KRT15, KRT81, KRT6C, KRT20, KRT75, KRT25, IFFO2, KRT72, KRT24, KRT35, KRT36, KRT27, KRT2,
SYNM, PRPH, KRT84, KRT222, KRT38, LMNA, KRT7, BFSP1, KRT9, KRT12, SYNC, KRT83, KRT26, NEFM, KRT71, KRT40, KRT5, KRT6B, KRT33A, KRT19, KRT78, KRT33B, KRT23, KRT74, KRT37,
NES, KRT76, NEFL, NEFH, KRT28, VIM, BFSP2, KRT82, KRT32, KRT8, KRT16, DES, KRT10, LOC100653049, KRT14, KRT80, KRT39, LMNB1, KRT17, LMNB2, KRT6A, KRT3
